# PK-45P

Organism: Homo sapiens
Source: Harmonizome dataset Klijn et al., Nat. Biotechnol., 2015 Cell Line Gene Expression Profiles
Set type: cell line
Association: gene-cell line associations by differential expression of gene across cell lines
Measurement: gene expression by RNA-seq

A immortal human cell line cell that has the characteristics: Human cell line derived from pancreatic carcinoma. RCB1973 is derived from the same patient. TKG0493(Deposited from Tohoku Univ.). (Cell Line Ontology, CLO_0050107)

High expression (742):
RTEL1-TNFRSF6B, CALHM2, TNFRSF6B, PLXNA1, UBN1, SLC12A9, UBQLN1, NIBAN2, LOC100130547, UBE2H, SLC37A2, VIPR1, PPL, CYSRT1, PLK1, EPHB4, RNF224, TRIP6, IQGAP3, LMNA, GLIS2, RTEL1, NHERF2, ARFRP1, NELFB,
NDE1, TMEM8B, ZNF319, PARP4, ZNF688, RAB14, DIAPH3, C9orf163, CMTM1, APOBEC3C, SLC2A4RG, ARL2BP, COLGALT1, TRIOBP, SUN2, AQP1, GNB2, TBC1D10B, MEAK7, UPP1, C9orf40, GFPT2, DPP9-AS1, CAV2, GLE1,
DYNC2I2, NGEF, TRADD, TK2, MINDY4, MELK, PDPK1, OLFML2A, SLC71A2, BBLN, SRD5A1, RHEB, ATG16L1, PRAG1, ZCCHC14, C5orf34, TMEM250, RTL6, RASD2, SUSD2, KCTD5, ARL6IP1, CIZ1, TMEM231, CARD19,
RBL1, IQCE, STMN3, APOBEC3F, FBLN1, PPP1R3F, KIF24, CHMP3, EIF3C, NUDCD3, RNF103-CHMP3, H2AC11, TOR4A, DENND11, FLJ42351, SH3GL1, ENKD1, ABHD16B, ANKS6, DCTN5, FAXDC2, KRT80, SHB, ZNF500, INMT-MINDY4,
ZNF575, TNXB, SUN1, PHF19, TMC7, TLE1, WWP2, POLB, PSME3IP1, KIFC3, DPP9, MYADM, MN1, FKBP15, CHMP1A, SLC34A3, PIGT, MSMP, CFAP157, ACD, FANCC, SACK1D, ADCY7, GALNT12, JOSD1,
NAA35, BBS2, HDGF, TGOLN2, APOBEC3B, H2AC13, ZNF646, TGM2, TANGO6, ITPR3, PIGQ, GPR107, CKAP2, PAQR4, PTRH1, MYLK4, QSOX2, MIR4667, VAC14-AS1, NDOR1, NSMF, RGS3, MVP, HERPUD2, VEGFA,
ABCA2, STX4, BORA, MAN1B1-DT, PHKB, TCEA2, CKAP2L, TESK1, GCNT1, TBC1D13, GAS6, PTPA, PITPNM3, KATNIP, DTX2, MIR762, CTNNAL1, NUBP1, TUBB4B, FPGS, LMNB2, E2F4, H2BC4, NIPSNAP3A, VAC14,
GSPT1, LOC100507507, PITRM1-AS1, CREB3, PKMYT1, EFNB2, LOC642441, H2BC12, TSC22D1-AS1, MON1B, MYH11, PRICKLE1, ADAT1, TUT7, ORAI3, CARD10, ARHGAP21, FAM120A, CKLF, NANOS1, RBFOX2, GLG1, LTBP3, PLP2, ECPAS,
RGP1, ZC3H18, ERCC6L2, BRCA2, TPX2, H2BC15, SH2D4A, SLC9A8, TNFAIP2, PALB2, PLEC, INF2, APOBEC3A, TSR3, SOX7, TSC22D1, H2BC11, TRIM14, IQCK, ESYT2, MTHFSD, ANXA1, TMEM248, ATXN1L, ANKRD11,
EPB41L1, HPCAL1, CKLF-CMTM1, DPM2, UBE2C, ITPRIPL2, EXD3, FBXL18, CAV1, ZBTB7A, DTX2P1-UPK3BP1-PMS2P11, ECE1, UGGT2, RSPRY1, MARVELD1, RB1, EVI5L, MAOA, TTC7A, RPS6KA2, NOM1, PLLP, GINS3, TFCP2L1, ARID3C,
NUP205, INIP, H2BC21, RFK, LRRC8A, PRXL2C, IQCN, USB1, THOC6, CHLSN, WNT9A, CIAO2B, ADGRE5, AGFG2, RXRA, SNTB2, ST3GAL2, OGFR, ZNF205, CMTR2, CREBBP, PGP, LIMK1, STUB1, PNPLA3,
TRIM56, ANO1, H3C10, TBC1D4, COQ4, RAET1E-AS1, ARMC5, CPNE2, PDCL, OSBPL3, LOC399491, CELSR1, TGFBR1, FOXJ2, FSCN1, MACF1, DOLPP1, PITRM1, FUBP3, CDC42EP1, TSPO, B4GALT5, TMEM87B, BAG3, ELFN2,
L3HYPDH, KIF22, SLC7A6, THSD4, ZNF367, LOC100505564, ARHGAP18, LINC00235, PORCN, NFIX, SPTLC1, RNR2, GCC1, NFATC2IP, CEP41, NTAN1, ZBTB43, PPP1R26, MIR1178, CRAMP1, MIR555, SIGMAR1, NNT-AS1, F8, TRAF7,
ANK1, BCAN, HIBADH, ZEB1-AS1, CAPN15, MEPCE, QNG1, CDIPT, PEAR1, RASA1, SPOUT1, SPATA33, FBXL8, BOLA2, KCNJ5-AS1, NKX3-1, BBX, DCTN3, CBX6, VAPB, PROSER2, SNED1, DNAJC25, IFT38, ARMC10,
KLF4, PEX11B, CASKIN1, ADCK2, EEF2KMT, GABPB2, HJURP, TJP2, OGDH, MLKL, SAPCD2, PABIR1, LINC01003, MDFIC, SLC9D1, RAB31, JMJD8, BCL7B, VDR, SLCO4A1-AS1, AHNAK2, ENDOG, NANS, POLR2J2, TVP23A,
WDR24, SMC2, WFIKKN1, MAPKAP1, AOX1, CMTM3, NXT1, ANAPC2, URAHP, NOXA1, VKORC1L1, SBF1, LETM2, IL20RB, YWHAG, TNRC18, FAM86B3P, AK1, HLA-C, TRMT10B, IQSEC2, WFDC3, ZNF205-AS1, SKAP2, KIFC1,
SLC7A6OS, RAC1, CCDC15, CD2BP2, ERAP2, PRSS53, BCL2L1, TRPC1, TELO2, EMP1, PSKH1, RGS19, LINC00482, NT5E, EMC8, FAM120C, ATOSB, PRR14, KDM4C, PHF2, AGTPBP1, GCGR, THAP10, LIME1, PAK6,
ALG2, TTLL12, CEP20, DCAF10, GLYR1, GSAP, URGCP, PLAT, RHBDF1, TPBG, TMCC3, CENPN, GFER, BTBD2, TMEM38B, H2BC5, PPP1R26-AS1, LOC100272217, CTU2, AOPEP, NCAPG2, RMI1, BRD10, LOC100131132, TES,
DNTTIP1, ZNF395, CRAT, KLF12, KLHDC10, MLYCD, STOML1, MAP4K4, WDR90, TPRN, ZFAND2A, MED27, RBM23, TGFBR3L, PDE2A, FZD7, GOLGA1, EGFR, ROBO3, SAP30L, HSD3B7, STEAP3, WNT3, FTO, ABLIM3,
SLC9A7, VPS50, IFT56, TMEM131, C5, PLOD3, NCOA5, TAGLN2, SEC16A, FBXW4, FOXM1, SURF4, UBE2I, RAET1G, ITFG1, BCAP29, MSLN, AP2B1, BORCS5, NNT, PRRC2B, SPIN1, URM1, PMEPA1, FMNL1,
TBC1D2, EIF3B, FAH, UCHL3, GPC1, SNORC, CUEDC1, DIDO1, DRC4, UPK3BL1, FMNL2, S100A2, TTF1, METTL25B, BRAT1, PARP12, EML2-AS1, KRCC1, WASL, LMBR1, HCP5, CEP55, FBXL3, MIR4775, VCP,
CDC14B, KIAA1549, CHD9, RICTOR, NMT2, MAP3K9, RBBP6, CIMIP2A, NBPF10, ZFAND5, B3GLCT, MKI67, TXNIP, NUP93, SULF2, CFB, NUP214, MTRNR2L1, PTPDC1, AXIN1, NPTXR, COG3, COG7, FAM185A, SEPTIN7,
GTSE1, TDRD7, S100A10, PDZD2, SIRT6, PROSER2-AS1, ANLN, IL15RA, STX1A, CCNYL1, PSMB9, SHCBP1, DAP, MGRN1, LOC100506411, SMIM29, PLXNA2, POLR3GL, BIVM-ERCC5, ITGB5, DRD4, CTDSP1, TLN1, ADGRG2, DAGLB,
MCFD2, ZNF12, INPP1, MICALL2, ITGA6, TOR1B, PTK6, MANSC1, B4GALT1, DHX38, RAB11B, MELTF, DYNC2I1, H2BC18, ABCC3, H2BC17, POLR2J3, SDC4, KCNJ14, MIR937, AQP6, ABL1, MAPK8IP3, MYH16, TOR2A,
CNOT4, TMSB4X, REPS2, ZNF701, DGKH, MXD1, ERFE, MAD1L1, DNAAF19, FAM171A1, MSANTD3, CLMB, HYCC1, SLC22A23, PRKAG2, RNF40, C1GALT1, SMARCA2, RFWD3, ARRDC3-AS1, NEK6, TNS3, RAC2, OSBP2, TRAF2,
CNTLN, SMARCAL1, APOLD1, SPG7, MIR3936HG, AP1G1, SLC2A6, MUC12, C1RL-AS1, HMGA1, LOC100129034, ABTB2, CCDC9B, BCL7C, WDR5, MELTF-AS1, ACSS2, PTPRK, MBTPS1, UBQLN4, NUP188, RNF166, PITX1, C4B, FBXL13,
NUB1, PRKAA1, VPS35, TSC2, ARHGEF11, TFDP1, LOC100128653, DOCK4, EXOC4, PTPN12, CAPG, CYLD, PRC1-AS1, CPAP, NRP1, SLC37A3, SLC20A1, MET, C4A, MTRNR2L2, GOLGA2, ATP2B1-AS1, H2BC20P, C4B_2, SLC12A7,
TNFRSF18, GNA12, ZFPM1, ANP32B, ZDHHC12, TNS4, NACC2, H3C2, DUS4L, SMURF1, ZC3H6, KLHL36, SFXN3, UBE2E3, TTI1, PCDHGB5, RPL12, NCBP1, AHNAK, TOMM5, TAOK2, CFAP20, KATNB1, LRRFIP1, MTRNR2L8,
KBTBD2, FANCG, TEX30, BFAR, STPG3, FZR1, ZDHHC7, GSN, GALNT10, CHCHD6, GAPVD1, LOC100507424, PDXDC2P, FZD1, APLF, AKR1B1, RANBP6, CES2, STPG3-AS1, SLC35B4, HSF4, JPT2, CD109, ATXN7L1, NUMB,
PIGW, DAAM1, ITGA3, ALG11, NMRAL1, CDC42EP2, DNAAF5, ZBTB38, ERCC5, CIP2A, ITGB2, GREP1, ELOB, KIAA1671, OTUB2, HLA-F, MPG

Low expression (829):
AKIRIN1, DNALI1, NIPSNAP1, NDUFC2-KCTD14, MTFR1L, NRXN2, ICAM5, TLL2, RTCA-AS1, NDUFC2, RBBP4, KIF17, RPL22, CATSPERD, PRX, EIF2B4, MROH7-TTC4, FAM162A, AQP11, TBX21, LMBR1L, TTC4, PIGF, TMEM9, NDUFC1,
SLC30A3, GDPD1, HSCB, MDH1, MKRN2, RSAD1, NCBP2, C1orf162, EVL, ATXN7L2, MRPL20, DYNC2LI1, SIKE1, CFL1P1, MRPS15, RPF1, PRMT6, CPEB3, GNL2, SLC16A4, LYRM2, LRP4, KDM1A, ATPAF1, NACA2,
ATP6V0B, SLC24A5, RPL38, OTUD3, AGO1, COX7A2L, CYB5R5, TRMT44, BCL7A, CCDC47, KDM4A, WDR3, LOC100506282, DPY30, GSTA4, LRP4-AS1, RNF144A, LOC148413, RBM20, CIB2, AIRIM, DDX55, COX20, ZNF589, MDS2,
CSDE1, SPARCL1, SLC35E2A, EIF3I, APIP, GMCL1, CAT, TMEM25, CCDC28B, MDM2, SVBP, GPBP1L1, UQCC6, GTF2B, AKAP5, SRRM1, USP46, PDHB, ZC3H10, SMYD3, BCAS2, CPM, C6orf163, AGL, BBS4,
PLD6, SNORA3A, TATDN3, IL17RB, MRPL42, MPI, IL12RB2, TMEM135, FGFR3, USP34, TOP2B, ZMYM6, CCS, NSG1, UBE3D, FOXO4, GMEB1, ALDH8A1, MRPS25, ATP5MK, YBX1, BCDIN3D, MRPL37, NDUFAF1, RBM4,
MYBPC2, TRAPPC3, RPUSD3, GRPEL2, DNAJC27, MYO7A, TCAIM, MIR1226, ID2, YTHDF2, RPL5, LZTS3, GRHL3, MANF, GLMN, NRDC, ATP5PB, CCDC62, TMEM41B, SNRPE, UQCRH, CNST, LAMTOR5, COX6A1, TMEM69,
KLHL27, USP2, SRSF11, DDC, SETD5, BCDIN3D-AS1, TMEM145, MIR3917, ZNF638, SCP2, SPAG17, RPL11, RPL32, ADPRS, ID2-AS1, ACOX1, MED28, MTF2, ABCG5, RPS27A, EIF1B, SNRNP35, LINC01140, CASP9, MSI1,
DENR, ABHD1, MICOS10, CDK11A, MANBA, RIMKLA, BSX, ATP6V1C2, COA4, HNRNPU, BKGD, GPLD1, KDM1B, COX7A2, SYNC, POLR2G, PARK7, MIR761, C3orf62, HNRNPL, TBC1D32, ZCCHC17, ZMYM4, SOS1-IT1, SCOC,
UBE4B, GAS5-AS1, MRPL16, ADH5, RHBDL3, TET1, NOL9, SF3B6, ATG4C, RPL6, SPHAR, ATP5F1B, TARS3, RAB30-DT, SMIM26, LOC391322, C11orf65, RERE, DYRK2, DALRD3, ASAH2B, KDM4A-AS1, LOC100507487, SLC25A33, RAB4A,
DNAJC16, ZNF721, TDG, C1D, ACP1, SLC2A13, COQ5, TMA7, SLC25A24, TFAP2E, RDM1, MCMDC2, CTR9, SSBP3, LOC732360, COL5A3, TRNAU1AP, DNAJC28, LOC440300, TM2D3, RPRD1A, ZC3H12B, GTF2H2C_2, SNRNP27, FYN,
DIABLO, EFCAB12, CTH, PTBP2, PDIA6, STAB1, C11ORF48, PAPPA, GTF2H2, SF3A3, RPL34, C17orf58, UTP11, PTRHD1, LRFN1, DNAJC18, SAMD11, PHOX2A, RNF43, ACP5, RABGGTB, PSTPIP2, ID3, RPL17-C18orf32, LZIC,
LRPAP1, FGFR4, LOC100652768, SPCS1, RPSA, USP48, GPATCH3, MTHFR, FAAHP1, KIZ, LOC338667, TRIM33, STX18, ROBO1, USP18, ZSCAN2, RPS6KB2, EPB41L4A-AS1, TSPAN33, ZNF445, PAPSS1, CHTOP, AKR1A1, WRAP73, IRAG1,
DCDC2B, EEIG2, PSME4, TXLNA, MSI2, RPS8, COX7C, SMIM20, FTSJ3, SLC26A11, UQCRB, WDR77, UBE2D3, TMCC2, PPP1CB, RBMXL1, SNORD59B, POP5, ANKRD6, ERP29, UQCRHL, MIR1292, SLC4A8, ZNF143, THAP3,
CLNS1A, GAB2, SMAD4, FOXJ3, CORIN, LIN7C, MIR632, DDX1, PPT1, FRRS1, CERS4, PRPF38B, MOB1B, RBM45, KDM2B, PECR, NRAS, LOC646471, ZRANB2, AFMID, MIR611, CEBPZOS, TUT4, NRSN2, ANKRD65,
MTMR4, PGRMC2, CAPN3, WNT2B, MAGOH, SRRD, SRBD1, AMPD1, MRPS28, EPHA10, FRA10AC1, ATP5MG, RNF41, OMA1, MRPL21, ATP5IF1, DFFA, GNL3, AK2, COG2, TUSC2, COL9A2, HYKK, EIF1B-AS1, TMEM70,
SPATS2, NAB2, LOC642423, ZNF644, SOWAHD, MIR4271, YBEY, GOLGA2P7, RPLP1, ATP5ME, PLEKHH1, SEMA6A, RGS16, INTS8, GSTM3, SNX31, SERBP1, SBNO1, RUFY3, TRIM45, FABP6, LYRM9, LRRC8D, DNAJC11, DRC12,
FASN, PSMB2, SPAST, UBE2K, MAP3K12, METTL6, SNORA73B, BNIP3, UTP3, TSLIG1, FRG1, RPL13A, SNORD95, PCCB, DPH5, RWDD3, OST4, CDC42, SLC25A3, RPAP2, PIGH, RDH11, MTF1, GALK1, SRSF9,
STT3B, H2BC8, C15orf61, THUMPD3, SUPT7L, RAP1A, RASGRP1, METTL14, MED8, ARLN, MTA3, EAF2, ATP5PF, MPHOSPH10, SLC49A3, SNORA73A, SNORD63, ASAH1, PDHX, ZNF593, RBMX2, GSTP1, PSMA5, QRICH1, NDUFB4,
SNRNP40, KLHL8, GAS5, SELENOF, C18ORF21, MT-TP, SNORA2C, FPGT-TNNI3K, COQ3, ALDH5A1, ACADM, GPR137B, NSUN4, RNASET2, METAP1, SMARCA5, DDOST, SNX22, TIPIN, TSNAX, DRAM2, PTPN11, DMAP1, PRMT9, ZNF346,
RPS29, SCARNA2, BRWD3, STAG3, NDUFS5, DDB1, TBCE, MMAA, LOC283693, MAPK8IP1, DDIT3, RPA2, MMACHC, RPS20, NKAIN1, PANK3, SDHB, BLOC1S4, ZNF18, TLCD4-RWDD3, LYG2, NGLY1, FECH, RPS7, EIF4E,
YRDC, STPG4, MRPL33, BPNT1, CD81, EAF1, ELOA, NSL1, PSMA4, GDAP2, SIDT2, MIR639, PPIB, TMEM167B, OAZ2, LOC100508408, USP14, AGO3, PTPRS, RWDD2A, ELP2, ELOC, PXYLP1, RSBN1, RIMS3,
SEMA3G, UBA3, ZNF821, ZNF691, PPP3R1, UBE2E1, DFFB, WDR6, RPS9, IP6K2, SNORA75, CEP76, NHP2, CDK11B, SSB, ZCCHC4, PRRT3, EGR2, SELENOI, GATC, ASRGL1, SPPL2A, MRPL39, JMY, OTUB1,
ABAT, PUS10, APOL4, SDF2L1, FBXW7, PDIA3, CMC1, MT-TW, FBXO17, ALG6, USO1, TERF1, RPL31, COX11, C15orf40, PSMD6, HADHB, KIAA0319L, CRIPT, MRPS7, RPLP0, XRRA1, RPL9, CCDC51, ARIH2,
MTX3, PFDN5, TMEM179B, GDAP1, ARHGAP9, DTWD2, USP33, ETFDH, RPS13, DDTL, DARS2, CCDC43, TIMM8B, LONP1, ENTPD1-AS1, TRIT1, FDXACB1, CFAP298, PAIP2, NAT9, SARNP, TMEM33, LSM3, RAF1, ACTR8,
MRPS18C, RAMAC, SHF, MYL5, SNHG6, EWSR1, SYNE1, NPM1, METTL2A, CSKMT, ACVR2B, LIAS, MAPK6, CCT2, ERICH6, NOAZFP, TRPM2, RPL14, MIR616, CMPK1, BCYRN1, ENTPD3-AS1, GAREM2, NDUFA2, IGHMBP2,
SFPQ, DDT, MORF4L1, KHDRBS1, FPGT, ZNF197, TMEM256, THOC1, SRP19, TATDN1, FAM114A2, RPL36A, UQCRBP1, DDRGK1, PCAT6, CATSPERH, SNIP1, SMIM12, DHX15, CNPY2, RPAIN, OCIAD1, CAMTA1, SNRPD3, RPP14,
SARS1, MAN1A2, COX6C, IREB2, UBE2J2, MARCKSL1, RRAGC, TMEM201, ZNF740, ADAP2, NARF, CCDC71, RPS25, RPL35A, AGO4, HELB, SMO, MFN2, PPCS, PTPMT1, GARIN5A, DOCK11, SUSD5, TTC21A, MED17,
ADCY10, AZI2, UBXN8, ATP5MJ, EDRF1, RPL27, TFB2M, MTCH2, REEP2, ZBTB48, TRIM37, COA7, DLL3, RER1, SGSH, NOC2L, STON1-GTF2A1L, TEN1, RASL11B, DNMT3B, HPX, GYG2, APRG1, CASTOR3P, SNORD18B,
KBTBD3, WDR48, TSPOAP1-AS1, ENTPD3, LSM10, MUTYH, CC2D1B, SEC14L1P1, RCN2, COMMD8, UPF3B, RFLNB, PEX14, CLK3, SLC12A5, RGL1, SELENOK, TENT5A, SLC26A6, ESCO1, RPL23A, PABPC4, NODAL, MYSM1, DHX30,
RPL17, RNASEH2C, RPSA2, SCAP, CSRNP2, MEGF11, CYFIP2, PAXBP1-AS1, NOP56, UNC119, STAT2, SNX2, EXOSC10, SERF2-C15ORF63, NUP107, NT5DC2, SLC30A7, TCEANC2, TMEM50A, NACA, PPP1R27, YIPF1, SNTB1, DBI, GLO1,
MARCHF5, FAM151B, MFN1, TBR1, ZNF235, QARS, BTNL9, CALR, FBXO42, DCAF4L1, PRDX1, XPR1, PDE6B, COA6, POLG2, IFI6, DYDC2, VASH1, EIF3H, PCBP2, ZNF697, ACAT2, ETFBKMT, C18orf32, MED19,
SMARCC1, UBE2V2, NAALAD2, GM2A, PBRM1, HTR2B, ATP5MC2, ZNF30, KLHL13, SEC13, SWT1, GCFC2, APOE, GMPPB, PATZ1, PLRG1, SRSF4, CLHC1, MFAP2, WASH7P, IQCC, RPL19, C8orf76, OGG1, IGFBP7,
MAP2K6, ZNF780B, CUEDC2, ARID3A, GSTM2, EMC10, LSM12, INTS12, FAM53C, HEATR6, MORN3, MASP2, ACADS, POLR2B, LOC148709, SLC9B1, RNF123, RAB24, YPEL2, RHOQ, RMDN1, E2F6, TMEM254-AS1, UBE2W, ZRANB2-AS1,
MTAP, GNB4, SLC5A6, EIF4G3
